GO term: ubiquitin-dependent protein catabolic process
Species: Xenopus tropicalis
Database: Gene Ontology annotations
Description: The chemical reactions and pathways resulting in the breakdown of a protein or peptide by hydrolysis of its peptide bonds, initiated by the covalent attachment of a ubiquitin group, or multiple ubiquitin groups, to the protein.
Identifier: GO:0006511
Synonyms: ubiquitin-dependent protein breakdown; ubiquitin-dependent protein catabolism; ubiquitin-dependent protein degradation; ubiquitin-dependent proteolysis
Parent terms: is a modification-dependent protein catabolic process
Child terms with annotated genes: proteasome-mediated ubiquitin-dependent protein catabolic process (204); ubiquitin-dependent protein catabolic process via the multivesicular body sorting pathway (13); protein deubiquitination involved in ubiquitin-dependent protein catabolic process (3)
Aspect: biological process
Evidence codes: IBA biological aspect of ancestor; IEA electronic annotation; ISS sequence or structural similarity

Genes annotated directly (1):
- trip12 (thyroid hormone receptor interactor 12): acts upstream of or within, IEA; ISS

Genes annotated directly: acts upstream of or within, IEA (40):
- smurf2 (SMAD specific E3 ubiquitin protein ligase 2)
- cul1 (cullin 1)
- hectd1 (HECT domain containing E3 ubiquitin protein ligase 1)
- siah2 (siah E3 ubiquitin protein ligase 2)
- spsb4 (splA/ryanodine receptor domain and SOCS box containing 4)
- siah3 (siah E3 ubiquitin protein ligase family member 3)
- ube3a (ubiquitin protein ligase E3A (human papilloma virus E6-associated protein, Angelman syndrome))
- uchl3 (ubiquitin C-terminal hydrolase L3)
- usp38 (ubiquitin specific peptidase 38)
- nedd4 (NEDD4 E3 ubiquitin protein ligase)
- ube4a (ubiquitination factor E4A)
- cul2 (cullin 2)
- ufd1 (ubiquitin recognition factor in ER associated degradation 1)
- uchl1 (ubiquitin C-terminal hydrolase L1)
- ube4b (ubiquitination factor E4B)
- spsb1 (splA/ryanodine receptor domain and SOCS box containing 1)
- itch (itchy E3 ubiquitin protein ligase)
- cul3 (cullin 3)
- wwp1 (WW domain containing E3 ubiquitin protein ligase 1)
- cul4b (cullin 4B)
- psma5 (proteasome subunit alpha 5)
- fbxo45 (F-box protein 45)
- bap1 (BRCA1 associated deubiquitinase 1)
- psma6 (proteasome subunit alpha 6)
- uchl5 (ubiquitin C-terminal hydrolase L5)
- psma4 (proteasome subunit alpha 4)
- skp1 (S-phase kinase-associated protein 1)
- skp2 (S-phase kinase-associated protein 2, E3 ubiquitin protein ligase)
- psma3 (proteasome subunit alpha 3)
- cul4a (cullin 4A)
- psma1 (proteasome subunit alpha 1)
- spsb3 (splA/ryanodine receptor domain and SOCS box containing 3)
- siah1 (siah E3 ubiquitin protein ligase 1)
- smurf1 (SMAD specific E3 ubiquitin protein ligase 1)
- LOC100497319 (SPRY domain-containing SOCS box protein 3)
- cul5 (cullin 5)
- wwp2 (WW domain containing E3 ubiquitin protein ligase 2)
- psma7 (proteasome subunit alpha 7)
- cacul1 (CDK2-associated, cullin domain 1)
- psma2 (proteasome subunit alpha 2)

Genes annotated directly: acts upstream of or within, IEA | involved in, IBA (9):
rnf11 rbbp6 nedd4l rnf185 eloc rnf5 trpc4ap uba6 nploc4

Genes annotated directly: acts upstream of or within, ISS (8):
- rlim (ring finger protein, LIM domain interacting)
- hace1 (HECT domain and ankyrin repeat containing E3 ubiquitin protein ligase 1)
- klhl25 (kelch like family member 25)
- mkrn2 (makorin ring finger protein 2)
- dtl (denticleless E3 ubiquitin protein ligase homolog)
- rnf168 (ring finger protein 168, E3 ubiquitin protein ligase)
- ppp1r11 (protein phosphatase 1 regulatory inhibitor subunit 11)
- rnf126 (ring finger protein 126)

Genes annotated directly: acts upstream of or within, ISS | involved in, IBA (4):
znrf3, rnf146, chfr, psmd11

Genes annotated directly: involved in, IBA (66):
- amfr (autocrine motility factor receptor)
- anapc11 (anaphase promoting complex subunit 11)
- ankib1 (ankyrin repeat and IBR domain containing 1)
- arel1 (apoptosis resistant E3 ubiquitin protein ligase 1)
- arih1 (ariadne RBR E3 ubiquitin protein ligase 1)
- arih2 (ariadne RBR E3 ubiquitin protein ligase 2)
- ark2n (arkadia (RNF111) N-terminal like PKA signaling regulator 2N)
- cdc34 (cell division cycle 34)
- cops3 (COP9 signalosome subunit 3)
- cul9 (cullin 9)
- fbxo10 (F-box protein 10)
- fbxo11 (F-box protein 11)
- hecw1 (HECT, C2 and WW domain containing E3 ubiquitin protein ligase 1)
- herc3 (HECT and RLD domain containing E3 ubiquitin protein ligase 3)
- herc4 (HECT and RLD domain containing E3 ubiquitin protein ligase 4)
- herc6 (HECT and RLD domain containing E3 ubiquitin protein ligase family member 6)
- herpud1 (homocysteine inducible ER protein with ubiquitin like domain 1)
- huwe1 (HECT, UBA and WWE domain containing E3 ubiquitin protein ligase 1)
- lnx1 (ligand of numb-protein X 1)
- LOC100485835 (ubiquitin B)
- mdm2 (MDM2 proto-oncogene)
- mdm4 (MDM4, p53 regulator)
- mylip (myosin regulatory light chain interacting protein)
- ndfip1 (Nedd4 family interacting protein 1)
- ndfip2 (Nedd4 family interacting protein 2)
- ntan1 (N-terminal asparagine amidase)
- psmd13 (proteasome 26S subunit, non-ATPase 13)
- psmd3 (proteasome 26S subunit, non-ATPase 3)
- psmf1 (proteasome inhibitor subunit 1)
- rbx1 (ring-box 1, E3 ubiquitin protein ligase)
- rc3h1 (ring finger and CCCH-type domains 1)
- rchy1 (ring finger and CHY zinc finger domain containing 1)
- rnf11.2 (ring finger protein 11.2)
- rnf111 (ring finger protein 111)
- rnf114 (ring finger protein 114)
- rnf125 (ring finger protein 125, E3 ubiquitin protein ligase)
- rnf14.2 (ring finger protein 14 gene 2)
- rnf14.3 (ring finger protein 14 gene 3)
- rnf14.4 (ring finger protein 14 gene 4)
- rnf14.5 (ring finger protein 14 gene 5)
- rnf144a (ring finger protein 144A)
- rnf144b (ring finger 144B)
- rnf166 (ring finger protein 166)
- rnf19a (ring finger protein 19A, RBR E3 ubiquitin protein ligase)
- rnf19b (ring finger protein 19B)
- rnf213 (ring finger protein 213)
- rnf213.2 (ring finger protein 213 gene 2)
- rnf217 (ring finger protein 217)
- rnf25 (ring finger protein 25)
- rnf26 (ring finger protein 26)
- rnf43 (ring finger protein 43)
- rnf7 (ring finger protein 7)
- rnf8 (ring finger protein 8, E3 ubiquitin protein ligase)
- tollip (toll interacting protein)
- uba1 (ubiquitin like modifier activating enzyme 1)
- ube2d1 (ubiquitin conjugating enzyme E2 D1)
- ube2d4 (ubiquitin conjugating enzyme E2 D4)
- ube2g2 (ubiquitin conjugating enzyme E2 G2)
- ube2h (ubiquitin conjugating enzyme E2 H)
- ube2l3 (ubiquitin conjugating enzyme E2 L3)
- ube2r2 (ubiquitin conjugating enzyme E2 R2)
- ube3b (ubiquitin protein ligase E3B)
- ube3c (ubiquitin protein ligase E3C)
- ubl7 (ubiquitin like 7)
- ubqln1 (ubiquilin 1)
- ubqln4 (ubiquilin 4)

Further genes annotated to more specific terms (186):
klhl2, trim71, anapc4, ddb1, rhobtb3, psmb3, psmd8, fbxl20, cdc20, cdc23, klhl15, gan, fbxl18, klhl18, kctd10, klhl32, fbxo44, ube2b, vps37b, znf574, LOC101734255, fbxl16, fbxo4, nhlrc3, klhl28,
psmd6, ubr1, vps36, fbxo2, fbxl7, fzr1, LOC116408934, lrrc58, loxl2, rbck1, znrf2, psmd7, klhl41, LOC100496285, otud7a, nccrp1, vps37d, stub1, keap1, kctd2, enc1, kbtbd3, stam, pcnp, kctd5,
rnf145l, fbxl15, cdc16, bfar, psmc4, psmd2, rnf4, maea, anapc10, trim2, rnf145, klhl26, klhl21, fbxo27, rmnd5a, ipp, klhl10, dcaf12, fem1c, kbtbd8, nemf, rnf10, ankrd29, psmd4, klhl35,
spopl, klhl4, btrc, ltn1, crbn, snf8, anapc16, vps28, klhl7, fbxo38, ubxn7, psmc2, ubap1l, klhl29, LOC108645757, trim3, usp14, anapc15, syvn1, ubxn11, nhlrc1, ercc8, vps4a, ube2s, zfand2a,
klhl5, trim72, LOC100492437, kbtbd12, fbxo9, fbxw4, kbtbd2, cdc27, psmd14, ube2w, LOC116408780, vcp, klhl11, appbp2, zfand2b, tnfaip1, psmb2, fbxo31, enc1.2, ube2u, agap3, rffl, psmc5, cop1, fem1b,
ccnf, LOC116406484, cdc26, XB5919442, anapc5, LOC105947157, ube2a, fbxw7, cdc20b, klhl40, anapc1, rnf34, asb1, fbxl5, kctd17, klhl24, vps4b, rad23b, psmd1, anapc13, LOC116408778, LOC100489862, marchf6, ubxn2b, psmc3,
ubr2, gid4, klhl38, ube3d, vps25, ubap1, nsfl1c, zranb1, klhl30, ubr3, znrf1, LOC100496047, sh3bgrl, ubr4, armc8, ptpn23, LOC108644504, spop, ubxn2a, klhl8, hectd3, afg2b, klhl6, klhl23, psmc1,
kbtbd7, klhl36, vps37a, LOC100494013, psmc6, dcaf11, klhl13, otud7b, atxn3, rnf139, plaa
